# PMC8030716 F1

Organism: Homo sapiens
Source: Enrichr library PFOCR Pathways 2023
Set type: genes read from a pathway figure of a published paper
Resource: https://pfocr.wikipathways.org/

Genes (10):
- IL21 (interleukin 21)
- TNF (tumor necrosis factor)
- CD80 (CD80 molecule)
- IL22 (interleukin 22)
- APC (APC regulator of Wnt signaling pathway)
- IL22B
- CD86 (CD86 molecule)
- CD40 (CD40 molecule)
- MYD88 (MYD88 innate immune signal transduction adaptor)
- PDC (phosducin)

Study: PMC8030716
